Organism: Arabidopsis thaliana
Source: Gene Ontology annotations
Aspect: biological process
Evidence codes: IEP expression pattern

Genes annotated directly (1):
- PCAP1 (plasma-membrane associated cation-binding protein 1): involved in, IEP PMID:17264065

GO term: cellular response to mannitol stimulus
Any process that results in a change in state or activity of a cell (in terms of movement, secretion, enzyme production, gene expression, etc.) as a result of a mannitol stimulus.
Identifier: GO:0071325
Parent terms: is a response to mannitol; is a cellular response to carbohydrate stimulus
